# endodermal cell fate specification (GO:0001714)

Organism: Caenorhabditis elegans
Source: WormEnrichr library GO Biological Process AutoRIF
Set type: genes linked to the term through PubMed papers that mention both

Genes (12):
- div-1 (DNA polymerase alpha subunit B)
- skn-1 (BZIP domain-containing protein;Protein skinhead-1)
- pie-1 (Pharynx and intestine in excess protein 1)
- unc-53 (Adapter protein unc-53;Calponin-homology (CH) domain-containing protein)
- end-3 (GATA-type domain-containing protein)
- end-1 (GATA-type domain-containing protein)
- sax-7 (Fibronectin type-III domain-containing protein;Neuroglian)
- gex-3 (Membrane-associated protein gex-3)
- abi-1 (SH3 domain-containing protein)
- gex-2 (Cytoplasmic FMR1-interacting protein homolog)
- wve-1 (WH2 domain-containing protein;Wiskott-Aldrich syndrome protein family member)
- sptf-3 (Specificity protein transcription factor 3)
